Organism: Homo sapiens
Source: miEAA, miRTarBase mature

microRNAs (51):
hsa-miR-124-3p hsa-miR-1306-5p hsa-miR-1468-3p hsa-miR-15b-5p hsa-miR-190b-5p hsa-miR-19a-3p hsa-miR-19b-3p hsa-miR-302f hsa-miR-3136-5p hsa-miR-3611 hsa-miR-4439 hsa-miR-4513 hsa-miR-5189-3p hsa-miR-548a-5p hsa-miR-548ab hsa-miR-548ad-5p hsa-miR-548ae-5p hsa-miR-548aj-5p hsa-miR-548ak hsa-miR-548am-5p hsa-miR-548ap-5p hsa-miR-548aq-5p hsa-miR-548ar-5p hsa-miR-548as-5p hsa-miR-548au-5p
hsa-miR-548aw hsa-miR-548ax hsa-miR-548ay-5p hsa-miR-548b-5p hsa-miR-548bb-5p hsa-miR-548c-5p hsa-miR-548d-5p hsa-miR-548f-5p hsa-miR-548g-5p hsa-miR-548h-5p hsa-miR-548i hsa-miR-548j-5p hsa-miR-548n hsa-miR-548o-5p hsa-miR-548q hsa-miR-548w hsa-miR-548x-5p hsa-miR-548y hsa-miR-559 hsa-miR-6730-3p hsa-miR-6752-3p hsa-miR-6855-3p hsa-miR-6857-3p hsa-miR-7113-3p hsa-miR-888-3p
hsa-miR-943

microRNA set: MTMR6
